# transcription-coupled nucleotide-excision repair

Organism: Candida dubliniensis CD36
Source: Gene Ontology annotations
Aspect: biological process
Evidence codes: IEA electronic annotation

The nucleotide-excision repair process that carries out preferential repair of DNA lesions on the actively transcribed strand of the DNA duplex. In addition, the transcription-coupled nucleotide-excision repair pathway is required for the recognition and repair of a small subset of lesions that are not recognized by the global genome nucleotide excision repair pathway.

Genes annotated directly (2):
- CD36_35075 (uncharacterized protein): acts upstream of or within, IEA
- CD36_82760 (uncharacterized protein): acts upstream of or within, IEA

Identifier: GO:0006283
Synonyms: TC-NER; transcription-coupled NER; transcription-coupled repair
Parent terms: is a nucleotide-excision repair
